Disease: blepharitis
Species: Rattus norvegicus
Database: Alliance of Genome Resources disease annotations
Description: An eyelid disease that is characterized by often chronic inflammation of the eyelid, generally the part where eyelashes grow.
Identifier: DOID:9423
Synonyms: blepharitides
Parent terms: is a eyelid disease
Evidence codes: IEA electronic annotation

Associated genes (1):
- Il1rn (interleukin 1 receptor antagonist): marker via orthology, IEA based on IL1RN (Hsa)
